AMPA glutamate receptor complex
Sus scrofa, Gene Ontology annotations

An assembly of four or five subunits which form a structure with an extracellular N-terminus and a large loop that together form the ligand binding domain. The C-terminus is intracellular. The ionotropic glutamate receptor complex itself acts as a ligand gated ion channel; on binding glutamate, charged ions pass through a channel in the center of the receptor complex. The AMPA receptors mediate fast synaptic transmission in the CNS and are composed of subunits GluR1-4, products from separate genes. These subunits have an extracellular N-terminus and an intracellular C-terminus.

Identifier: GO:0032281
Synonyms: alpha-amino-3-hydroxy-5-methyl-4-isoxazolepropionic acid selective glutamate receptor complex; AMPA-selective glutamate receptor complex
Parent terms: is a ionotropic glutamate receptor complex
Aspect: cellular component
Evidence codes: IBA biological aspect of ancestor; IEA electronic annotation

Genes annotated directly (3):
- OLFM3 (olfactomedin 3): part of, IEA
- ABHD12 (abhydrolase domain containing 12, lysophospholipase): part of, IEA
- CPT1C (carnitine palmitoyltransferase 1C): part of, IEA

Genes annotated directly: part of, IBA; IEA (5):
CACNG4 VWC2L CACNG2 ABHD6 SHISA9

Genes annotated directly: part of, IBA (11):
- CACNG7 (calcium voltage-gated channel auxiliary subunit gamma 7)
- GRID1 (glutamate ionotropic receptor delta type subunit 1)
- GRIA1 (glutamate ionotropic receptor AMPA type subunit 1)
- VWC2 (von Willebrand factor C domain containing 2)
- CACNG5 (calcium voltage-gated channel auxiliary subunit gamma 5)
- CACNG8 (calcium voltage-gated channel auxiliary subunit gamma 8)
- GRID2 (glutamate ionotropic receptor delta type subunit 2)
- GRIA4 (glutamate ionotropic receptor AMPA type subunit 4)
- SHISA8 (shisa family member 8)
- GRIA3 (glutamate ionotropic receptor AMPA type subunit 3)
- CACNG3 (calcium voltage-gated channel auxiliary subunit gamma 3)
